# PMC4430309-pone.0126622.s006.xlsx-TF-None-120H-UP Genes

Organism: Homo sapiens
Source: Enrichr library Rummagene signatures
Set type: gene sets mined from supplementary tables of open-access papers
Resource: https://rummagene.com/

Labelled up (75):
- INHBA (inhibin subunit beta A)
- PSMB8 (proteasome 20S subunit beta 8)
- FGA (fibrinogen alpha chain)
- GPX2 (glutathione peroxidase 2)
- CD44 (CD44 molecule (IN blood group))
- BLVRA (biliverdin reductase A)
- CYP24A1 (cytochrome P450 family 24 subfamily A member 1)
- COL5A1 (collagen type V alpha 1 chain)
- SLC2A4 (solute carrier family 2 member 4)
- TFF3 (trefoil factor 3)
- CCNA2 (cyclin A2)
- COL6A1 (collagen type VI alpha 1 chain)
- CNR1 (cannabinoid receptor 1)
- COL6A2 (collagen type VI alpha 2 chain)
- BCL3 (BCL3 transcription coactivator)
- GCGR (glucagon receptor)
- FBLIM1 (filamin binding LIM protein 1)
- COL4A1 (collagen type IV alpha 1 chain)
- CP (ceruloplasmin)
- TRPV6 (transient receptor potential cation channel subfamily V member 6)
- MRC1 (mannose receptor C-type 1)
- COL6A3 (collagen type VI alpha 3 chain)
- EDN3 (endothelin 3)
- PTGS2 (prostaglandin-endoperoxide synthase 2)
- FA2H (fatty acid 2-hydroxylase)
- RCN1 (reticulocalbin 1)
- TAGLN (transgelin)
- TIMP1 (TIMP metallopeptidase inhibitor 1)
- SOCS3 (suppressor of cytokine signaling 3)
- SLC9A3 (solute carrier family 9 member A3)
- FGB (fibrinogen beta chain)
- ID4 (inhibitor of DNA binding 4)
- CLU (clusterin)
- CCNB1 (cyclin B1)
- FN1 (fibronectin 1)
- NPPC (natriuretic peptide C)
- AGT (angiotensinogen)
- GRPR (gastrin releasing peptide receptor)
- MCM6 (minichromosome maintenance complex component 6)
- COL1A1 (collagen type I alpha 1 chain)
- SLC22A2 (solute carrier family 22 member 2)
- A2M (alpha-2-macroglobulin)
- ADAM19 (ADAM metallopeptidase domain 19)
- MSR1 (macrophage scavenger receptor 1)
- MCM3 (minichromosome maintenance complex component 3)
- FGF10 (fibroblast growth factor 10)
- PYCR1 (pyrroline-5-carboxylate reductase 1)
- IL24 (interleukin 24)
- FOXM1 (forkhead box M1)
- CYP1A1 (cytochrome P450 family 1 subfamily A member 1)
- COL4A2 (collagen type IV alpha 2 chain)
- ODC1 (ornithine decarboxylase 1)
- CLDN1 (claudin 1)
- HSD17B1 (hydroxysteroid 17-beta dehydrogenase 1)
- REN (renin)
- CD14 (CD14 molecule)
- OAT (ornithine aminotransferase)
- GC (GC vitamin D binding protein)
- ESR1 (estrogen receptor 1)
- IGF1 (insulin like growth factor 1)
- TNFRSF11B (TNF receptor superfamily member 11b)
- SLC2A2 (solute carrier family 2 member 2)
- GCM1 (GCM transcription factor 1)
- CKS1B (CDC28 protein kinase regulatory subunit 1B)
- LOX (lysyl oxidase)
- VIM (vimentin)
- MYBL2 (MYB proto-oncogene like 2)
- IL12RB1 (interleukin 12 receptor subunit beta 1)
- ACADSB (acyl-CoA dehydrogenase short/branched chain)
- RGN (regucalcin)
- TGFB2 (transforming growth factor beta 2)
- TPM1 (tropomyosin 1)
- GDF15 (growth differentiation factor 15)
- S100A10 (S100 calcium binding protein A10)
- TTC9 (tetratricopeptide repeat domain 9)

Study: PMC4430309
